# PMC4276873 F7

Organism: Homo sapiens
Source: Enrichr library PFOCR Pathways 2023
Set type: genes read from a pathway figure of a published paper
Resource: https://pfocr.wikipathways.org/

Genes (9):
- CD14 (CD14 molecule)
- MYD88 (MYD88 innate immune signal transduction adaptor)
- SYK (spleen associated tyrosine kinase)
- TIRAP (TIR domain containing adaptor protein)
- TLR2 (toll like receptor 2)
- TLR3 (toll like receptor 3)
- TLR4 (toll like receptor 4)
- TLR7 (toll like receptor 7)
- TLR9 (toll like receptor 9)

Study: PMC4276873
